Organism: Homo sapiens
Source: ChEA3 tissue library, colon
Content: genes co-expressed with the factor in samples of this tissue

Co-expressed genes (300):
TYK2, TUBGCP6, DENND4B, ANKRD13D, ARHGEF1, KMT2B, FAM193B, HEXD, PRKD2, ARHGAP4, CSK, EML3, AGER, ABCA7, DGKZ, SEC31B, TNK2, SLC12A9, RNF31, RASAL3, AKAP17A, TMEM259, PRR14, LRCH4, HDAC10,
ATP13A1, ABHD17A, CARMIL2, ARHGAP45, ACAP1, SIPA1, PLA2G4B, LTB4R, CLASRP, DEF6, SAP25, TMC6, CCDC88B, PPP6R2, CLK2, GIGYF1, CAPN10, TBC1D10C, CYBC1, VAV1, ATG16L2, RFX1, MYO9B, RASGRP2, GRK2,
NADK, SNRNP70, ITGAL, CHKB-CPT1B, SEMA4D, PLCB2, MAU2, TAFAZZIN, RP11-206L10.2, STK10, JMJD7-PLA2G4B, TAF1C, RNF166, AKNA, PGS1, RP11-1094M14.8, RGL2, FMNL1, FBRSL1, TMEM86B, JAK3, RNF44, EVL, OTUD5, NBEAL2,
PIK3CD, RP4-583P15.15, MIB2, FAM229A, ALDH16A1, EME2, XPO6, PCP2, VSIR, PSD4, CDC42SE1, LENG8, NSUN5P1, UBXN6, MARCHF9, SYTL1, FBRS, REXO1, WASH6P, TCF7, CRTC2, CSAD, CORO1A, SELENOO, MICAL1,
VPS9D1, ANAPC2, P2RY8, TRBC1, RHOT2, ABTB1, CSNK1G2, RIPOR2, GPSM3, CBFA2T3, MLLT6, GABBR1, CLEC2D, TRBC2, MSL1, RNPEPL1, C11orf21, PPM1M, AGAP2, ADGRE5, KLRK1, NLRC3, CD37, TBC1D10B, S1PR4,
FGD3, NCF1B, WASH2P, FLYWCH1, ADAM8, PNKP, PHF1, LINGO3, SLC25A28, MOB3A, SASH3, CXorf65, HLA-C, ARHGAP30, GZMM, SIN3B, ARRDC2, SETD1B, SEPTIN1, HLA-A, LCK, CRIP3, FAM78A, CCNL2, NLRP1,
CORO7, CRTC1, PGGHG, SUN2, USP20, AP1G2, VAMP2, YPEL3, ARMH1, FLOT2, PLCH2, RP11-2C24.9, ARAP1, CROCC, PSTPIP1, CCM2, RP11-34P13.15, TSPAN32, TTLL3, TRGC1, TRBV7-9, LAT, BTN3A1, GRK6, SHFL,
LTB, KCNAB2, PARP10, MBOAT7, IRF5, MYO1G, CLCN7, HSH2D, APBB1IP, RAB24, HLA-E, POLG, RIN3, RAB37, SKIC2, MYO1F, OGFR, USF2, OSCAR, EOMES, HCLS1, TRGC2, FGR, LZTR1, PRKCB,
TRAF3IP3, S1PR5, KLF2, R3HDM4, TRAC, SGSM2, IRF3, LPAR2, ZNF862, POLM, RP4-669L17.8, TMC8, DBNL, PBX2, PILRB, ARRB2, ZDHHC18, ZNF671, TTC24, CYTH4, DENND3, TBX21, MBD6, CTD-2545M3.6, SSBP4,
ICAM3, FCRL2, ZNF467, ARHGAP9, TRBV4-1, XKR8, STAT5B, ITGAM, CD6, DGKD, NCF1C, MAP3K11, RXRB, FCMR, BTK, TTC31, COTL1, LDLRAP1, LAT2, CX3CR1, EZH1, GRAMD1A, FAM157A, PNMA3, CD40LG,
MAP4K1, MAP4K2, TRAV12-1, ZMIZ2, FCHO1, PACS1, ZFTRAF1, RARA, IGHD, MAL, RAF1, MZF1, LLNLF-173C4.1, RGL4, GIMAP1-GIMAP5, MLC1, IQSEC1, CARD11, UNC93B1, ZNF266, NSUN5P2, SLC25A37, LFNG, DEF8, PTPN6,
PPP6R1, IL18RAP, PTK2B, SELL, BIN2, MATK, IKZF1, CTC-479C5.12, PRAM1, LAPTM5, PREX1, PNPLA6, RASGRP4, STX10, GLT1D1, MAP2K7, BCL11B, MRTFA, HLA-B, DGKA, KLRF1, RGS14, HVCN1, RP11-274B21.3, HK3

Transcription factor: ZNF276 (zinc finger protein 276)
